microRNA: hsa-miR-21-3p
Species: Homo sapiens
Database: DIANA-TarBase v9

Targets supported by HITS-CLIP (535):
PPIH, CCAR1, ETF1, SNAPC3, HIBADH, ZBTB41, NUP43, NCBP1, TBX3, FAM13B, SLC35F3, RC3H2, UBXN4, ENSG00000275163, MBNL2, SLC1A4, KIAA0408, RWDD2B, CPSF3, MEGF9, TMF1, HAPSTR1, SYNE2, MAPK8, WT1,
SLX4IP, NNT, TRIQK, YIPF4, TRIP12, PDZRN3, TBC1D8B, TDRD3, TSNAX, TMEM35A, MED8, XRN1, MEIS2, PHF14, GPD1L, HTR5A, RBMS1, RGS2, TMEM170B, OXSM, ENPP4, PRDM1, TENT4B, HIPK1, DLST,
TTC14, PTBP3, PTPRO, FAM3C, EP300, ENSG00000285130, JAKMIP2, RSRC2, ARB2A, KBTBD4, KDM3B, OPCML, RAP1GDS1, OSBPL8, COP1, CDC123, GJA1, ABCB6, CABLES1, C1orf122, HADHB, SAP30, USP35, MAP1A, ADCY9,
ENSG00000256646, PIGQ, POFUT2, PIP4K2B, ZFYVE9, BUB1B, PCNX1, ATP2C1, MYSM1, EIF4G1, TMEM50A, DICER1, HDGFL2, NISCH, CDC42BPA, MAP4, CDK18, RHOB, STAG1, SNRPD2, RDH11, EHBP1, SLC7A1, TECPR2, CDK9,
SLC4A10, METAP2, WDR43, VIRMA, ZBTB11, RPS6KA6, TFG, RAD54L2, MYB, SRP14, ESYT2, CBX4, MCFD2, ATXN2L, ZBED6, MRPL15, CDC42, SMC2, ZFHX3, HCN1, ZYG11B, MATN3, CAMTA1, UBA52, GABBR2,
TEAD4, PDK4, ITGAE, RAB14, GADD45A, ENSG00000285238, ARF6, KANK1, BMAL1, ACTR2, KLHL12, ATP11A, SCN1A, NEO1, CHD4, MKLN1, PRPF38B, ARL6IP5, GNAO1, RASD2, CDK17, BAALC, PEG10, MRPL9, VPS13D,
CCDC97, LTN1, BPTF, RSF1, GALNT9, TBC1D24, ITPRID2, DUT, NPAT, MAP3K1, BTBD10, RPL36A-HNRNPH2, KLHL4, MAP2K4, RPS18, RFC1, XPR1, ENSG00000281938, NRP1, ISY1-RAB43, SLC9D1, MTHFD1L, PHTF2, PPM1F, MAP1B,
BZW1, ARMC8, SHCBP1, MAP4K3, CTNND1, SYNGR1, TBCE, SEMA6A, FAM20C, MCM6, KDELR1, CHD6, GPRC5A, PTPRK, AFF4, PRKCSH, CCDC47, MSH2, ACOX1, EXT1, MARF1, SCN2A, GTF2B, NUP155, TSC22D2,
TMCC2, ATP2B1, HCRTR2, TMX2-CTNND1, WSB1, ATRN, TMEM131, PSMA4, TAC1, BMPR2, MAPK9, BLTP1, TFCP2, MECOM, SRF, CADM4, SDC2, SEC24C, INTS6L, LMO4, PPM1L, FUT8, TMEM168, MGA, SLC12A2,
FKBP9, STIL, IGF2R, JAK2, ZCCHC12, SOX5, EVI5, PREX2, LIPA, DDX28, POLR2D, PPP6R3, NUDCD3, ZBED8, SPATS2L, LRBA, JMY, FKBP2, C6orf120, NEMF, ZBTB5, SP4, CRTC3, SLC17A5, POLR2B,
RNMT, SOX6, UBE2G2, MBTPS2, FMNL3, NUP88, RAN, MCM4, SMAD5, PPP2R2A, NUP98, STARD13, SMS, ARHGAP32, VPS13C, SLC6A17, GNB4, CAVIN3, ME2, NT5C3A, HELZ, ZNF704, CCNY, MLH1, TTLL7,
EFCAB14, LRRC7, RRM1, DENND1B, NFAT5, BRWD3, BRI3BP, WASL, NECAB1, TRAF7, GPRASP2, DIP2A, CDC16, CDC40, ARPIN-AP3S2, ANKRD17, TASOR, GRIN2B, TJP1, STIM1, CASC3, CELF1, DPYD, PRMT3, GPR137B,
YLPM1, CCDC117, APPBP2, RAD50, AP3S1, ENSG00000283761, CALM1, GNL3L, SLC30A9, NDRG2, B4GAT1, CSGALNACT1, HERC3, YBX1, RHOBTB3, AASDHPPT, SIPA1L1, REEP5, COQ9, NAA15, ERBIN, TMEM63A, IPCEF1, RBM14, UBE2Q2,
TDRD1, RBM12, RAPGEF4, SLC19A2, CCNA2, PCDH19, PRLR, FAM234A, MON2, PRR14L, ADSS2, MARK1, USP34, GAREM1, LRRK1, AP3S2, SLC25A33, TSC1, RUNX1T1, LHFPL2, PBRM1, PDK1, IPO9, CHIC1, ZNF622,
TM9SF2, EVL, HNRNPH1, KCNAB2, FAM3A, SLC17A9, CLASP1, LMTK2, FNBP1L, SCN1B, RBM8A, GPD1, ARHGAP26, XKR6, FOXRED1, CEP97, ZMIZ1, FOXA1, GRB10, ANKRD28, LCLAT1, SYT16, CUL3, MSL1, ENSG00000283782,
OCLN, XRCC6, MMP16, RNF146, SERTAD4, MAP3K5, MRPL27, VMP1, KCNMB2, PUM1, EIF3B, SUMO1, SEC62, ENSG00000255330, MINDY2, PRICKLE2, LOC114841035, ZNRF1, DLG2, ARFGAP3, STT3B, SORCS1, UBE3D, WDR77, SLC25A4,
ENPP5, TBL1X, DOCK10, LGMN, SPRYD3, OBI1, ATP8A2, IGFBP5, ZNF160, TMEM129, CNTNAP1, ISY1, KMT2A, STRAP, MET, PTTG1, RANBP2, ROBO1, UBN1, SP1, UTY, RNF214, LIN54, NDRG4, DNAJA1,
CLIP1, SMAD7, METAP1, FAM120A, ACTR10, RMND5B, TTL, TTN, NUP205, ARMCX5-GPRASP2, ATRNL1, MAT2B, RPE, STK38L, KDM2B, DHCR24, CHMP4B, CNR1, GLUL, DNA2, CDH11, MTA2, PAX9, HAUS3, GPM6A,
XPNPEP1, PPARGC1B, ENSG00000284820, NCOA3, SOCS6, NUP153, PTGFRN, U2SURP, ENSG00000285779, SLC12A5, ATRX, PLS3, TMPO, MCM3AP, SAMTOR, ZMYND8, PIK3R3, SNX13, UNC5D, ALK, KIF13B, WBP11, NALCN, LCP2, ATP8A1,
ITM2B, ENSG00000289694, HNRNPH2, NBEA, NFIX, SRR, DCUN1D5, TNKS, EI24, SH3BP5L, IQGAP1, GPRASP3, ENSG00000288684, PRKAA2, PRRC2B, KLHL29, MAP7, SC5D, FOXM1, ARLN, CDK14, NRXN3, BLMH, PPP2R5E, AKAP6,
NUFIP2, RUNDC1, ENSG00000290263, PHYHIPL, CACNA1A, NUP214, CASP2, NAV1, RFTN1, CDC27, YPEL5, DCUN1D4, EPHB1, GPRC5B, PSMA2, PDCD10, PYGO1, ABCA1, ADGRL1, ULK2, CCSER1, GLUD2, UBE2K, ZHX1, DCAF1,
RBM33, SPOPL, ZDHHC21, CEP350, ACSL6, UMPS, CADM2, PPAT, SACS, MMS22L

Targets supported by HITS-CLIP, Microarrays (14):
PCGF5, LAP3, NRIP1, DUSP10, SGK1, ADAR, INSIG1, CSGALNACT2, CEBPB, RIGI, SLC35F6, IL6, CCND1, SMAD3

Targets supported by HITS-CLIP, Microarrays, PAR-CLIP (2):
CPEB4, ZC3H12C

Targets supported by HITS-CLIP, PAR-CLIP (95):
- EEIG1 (estrogen-induced osteoclastogenesis regulator 1)
- FBXW5 (F-box and WD repeat domain containing 5)
- HNRNPA2B1 (heterogeneous nuclear ribonucleoprotein A2/B1)
- BAZ2B (bromodomain adjacent to zinc finger domain 2B)
- EPRS1 (glutamyl-prolyl-tRNA synthetase 1)
- BAG6 (BAG cochaperone 6)
- XPO7 (exportin 7)
- DDR1 (discoidin domain receptor tyrosine kinase 1)
- RPN2 (ribophorin II)
- ILRUN (inflammation and lipid regulator with UBA-like and NBR1-like domains)
- HCFC1 (host cell factor C1)
- UBFD1 (ubiquitin family domain containing 1)
- SS18L1 (SS18L1 subunit of BAF chromatin remodeling complex)
- SPRYD4 (SPRY domain containing 4)
- PSMA1 (proteasome 20S subunit alpha 1)
- JAGN1 (jagunal vesicle mediated transporter 1)
- TTBK2 (tau tubulin kinase 2)
- YWHAG (tyrosine 3-monooxygenase/tryptophan 5-monooxygenase activation protein gamma)
- NFE2L1 (NFE2 like bZIP transcription factor 1)
- OBSL1 (obscurin like cytoskeletal adaptor 1)
- PRKDC (protein kinase, DNA-activated, catalytic subunit)
- DPP8 (dipeptidyl peptidase 8)
- ADAM10 (ADAM metallopeptidase domain 10)
- ACAT2 (acetyl-CoA acetyltransferase 2)
- PPP1CB (protein phosphatase 1 catalytic subunit beta)
- HNRNPF (heterogeneous nuclear ribonucleoprotein F)
- CPEB3 (cytoplasmic polyadenylation element binding protein 3)
- UBR4 (ubiquitin protein ligase E3 component n-recognin 4)
- DYNC1H1 (dynein cytoplasmic 1 heavy chain 1)
- CCT2 (chaperonin containing TCP1 subunit 2)
- ZFX (zinc finger protein X-linked)
- PRPF3 (pre-mRNA processing factor 3)
- PHGDH (phosphoglycerate dehydrogenase)
- KMT2B (lysine methyltransferase 2B)
- HBP1 (HMG-box transcription factor 1)
- SLC71A1 (solute carrier family 71 member 1)
- TMEM60 (transmembrane protein 60)
- CDK12 (cyclin dependent kinase 12)
- E2F7 (E2F transcription factor 7)
- MYO5A (myosin VA)
- SLC39A9 (solute carrier family 39 member 9)
- ATP2B4 (ATPase plasma membrane Ca2+ transporting 4)
- DAG1 (dystroglycan 1)
- SEPTIN7 (septin 7)
- GRPEL2 (GrpE like 2, mitochondrial)
- TPT1 (tumor protein, translationally-controlled 1)
- CCT8 (chaperonin containing TCP1 subunit 8)
- P3H2 (prolyl 3-hydroxylase 2)
- ZNF609 (zinc finger protein 609)
- MBTPS1 (membrane bound transcription factor peptidase, site 1)
- FHIP2A (FHF complex subunit HOOK interacting protein 2A)
- ZBTB10 (zinc finger and BTB domain containing 10)
- TSPAN3 (tetraspanin 3)
- USP7 (ubiquitin specific peptidase 7)
- MAP1S (microtubule associated protein 1S)
- SON (SON DNA and RNA binding protein)
- BTG1 (BTG anti-proliferation factor 1)
- DDX5 (DEAD-box helicase 5)
- SLC25A3 (solute carrier family 25 member 3)
- DAZAP2 (DAZ associated protein 2)
- AMD1 (adenosylmethionine decarboxylase 1)
- NFATC3 (nuclear factor of activated T cells 3)
- HIVEP1 (HIVEP zinc finger 1)
- GNL3 (G protein nucleolar 3)
- UBAP2L (ubiquitin associated protein 2 like)
- TNPO1 (transportin 1)
- POLB (DNA polymerase beta)
- DIP2B (DIP2 acetate--CoA ligase B (putative))
- SRP68 (signal recognition particle 68)
- BAZ2A (bromodomain adjacent to zinc finger domain 2A)
- MTMR12 (myotubularin related protein 12)
- JADE1 (jade family PHD finger 1)
- DGUOK (deoxyguanosine kinase)
- FKBP1A (FKBP prolyl isomerase 1A)
- BACE1 (beta-secretase 1)
- BTBD7 (BTB domain containing 7)
- PAPOLA (poly(A) polymerase alpha)
- HSP90AB1 (heat shock protein 90 alpha family class B member 1)
- SLC39A1 (solute carrier family 39 member 1)
- SMG7 (SMG7 nonsense mediated mRNA decay factor)
- CHD7 (chromodomain helicase DNA binding protein 7)
- ARF1 (ARF GTPase 1)
- TRIO (trio Rho guanine nucleotide exchange factor)
- CRKL (CRK like proto-oncogene, adaptor protein)
- THBS1 (thrombospondin 1)
- MACF1 (microtubule actin crosslinking factor 1)
- TBL1XR1 (TBL1X/Y related 1)
- GDI1 (GDP dissociation inhibitor 1)
- CD59 (CD59 molecule (CD59 blood group))
- FLNB (filamin B)
- UBE3A (ubiquitin protein ligase E3A)
- THOC5 (THO complex subunit 5)
- MED13 (mediator complex subunit 13)
- DHX15 (DEAH-box helicase 15)
- KMT2C (lysine methyltransferase 2C)

Targets supported by HITS-CLIP, PAR-CLIP, RNA-Seq (1):
- H4C8 (H4 clustered histone 8)

Targets supported by HITS-CLIP, PAR-CLIP, qCLASH (4):
- ATP5F1B (ATP synthase F1 subunit beta)
- NCAPG (non-SMC condensin I complex subunit G)
- PITRM1 (pitrilysin metallopeptidase 1)
- WNK1 (WNK lysine deficient protein kinase 1)

Targets supported by HITS-CLIP, RNA-Seq (3):
MYCL, PMEPA1, EPB41L4A

Targets supported by HITS-CLIP, qCLASH (7):
PTPRJ, SRM, GFRA1, MED25, PSMA3, NPRL3, HERC4

Targets supported by Microarrays (531):
CDK20, NRIP3, CEACAM1, STRADB, PLA2G4C, PIK3CD, PLAU, BIRC3, HMOX1, SLC39A6, RHBDF2, UBE2L6, PARP8, TNFAIP6, IFRD1, NUAK2, IL1RAP, FNIP1, M6PR, ADAP1, SLC39A4, CNKSR3, IFITM1, MX1, PISD,
GRINA, LYAR, CDYL, IL7, ELL2, TAP1, HLA-C, CIMAP1B, SOAT1, FAM110A, MARCHF4, GCH1, HK2, OAS2, PARP14, TRIM47, HERC6, SLC41A2, HES6, QKI, SLC25A28, RENBP, RRP1, IFI6, TENM3,
STC2, FERMT3, ITPR3, TNFSF18, CLOCK, TWNK, REC8, BAK1, CRTAC1, STAMBPL1, MT1M, C2CD4B, OAS1, DRAP1, TCEAL7, PDCD1LG2, KHDRBS3, BST2, XYLB, CLMB, OCIAD2, MYLK, SEMA3A, RIPK2, PARP12,
MIMS1, SMAGP, B3GNT2, LAMB3, PDZD2, ATP6V1B2, STC1, EGFR, IL18R1, PHLPP2, PIGW, RTP4, TENT5A, IL33R, OASL, NPTX1, NCR3LG1, STX4, FICD, MARCHF3, SH3RF3, CDV3, RBL1, H2BC21, CXCL8,
ZNF333, AK4, NAV3, MXD1, H2AC6, CYP4B1, ADM2, RSAD2, AMER1, CFB, TIFA, P2RX7, IFIT3, SIK1, ARSJ, PRDM10, TYMP, TSR1, IFI44L, GAL, MEF2A, TMEM114, SLFN5, BMP2, PCSK1,
ATF3, SHFL, BTN3A1, SH2D5, UAP1L1, SLC7A2, ZDHHC11, SPHK1, POLR3G, HLA-A, TNIP1, CCL20, MME, SERPINB8, SLC20A2, ZNF814, CASP3, TADA2B, PLEKHO2, MT2A, CXCL11, GOLT1B, NKD2, PPP1R15A, HELZ2,
ZNF583, PSME1, CASP1, LPXN, TNFRSF4, PSMB8, TRIM26, PTPRR, SPRY2, IFIT2, GBE1, AXL, SP100, NT5E, MT1E, OAS3, C1S, LGALS9B, HERC5, CCL5, UNC93B1, KCNG1, IFI35, KLF4, AP5Z1,
PHLDA2, SEC11C, RNF19B, NTM, CBR3, YRDC, GDF15, NEURL3, CITED4, OPTN, NOTCH2, PARP10, NIBAN1, PTGS2, TRIB3, MARS2, DKK1, FTH1, NUPR1, SOX7, C11orf96, PLD6, MTF1, LAMP3, SIAH2,
CDC42EP2, MX2, HNRNPCL2, ADORA2B, CX3CL1, CAPN15, RND3, ISG20, MID1IP1, PTX3, IGFBPL1, MAP1LC3B, CASZ1, CXCL10, SAMD9, RASSF1, IFITM3, ESM1, IRF9, ZNF239, STAT1, PLAGL1, MORC3, SHISA2, MSX1,
CCRL2, APBA3, CD44, UFM1, MLKL, IL20RB, MAFF, MT1G, CXCL5, SPATA2, IRF7, AATF, RAB38, IL17D, MT1X, GBP4, CD83, CHMP5, FLYWCH1, CXCL1, CTNS, MSANTD3, DTNA, SLC37A1, FOSL1,
TAF1A, BNC1, SLC31A2, CSRNP1, B3GNT5, FERMT1, AIRIM, CEBPD, FAS, CREB5, SLC11A2, RAB11FIP2, TNFRSF11B, PLIN5, IFI27, BAIAP2L2, PLAAT4, SERPINB2, ISG15, ZNF761, TEX30, MPP4, MIDEAS, CDKN1A, DTX3L,
NPC1, ZNF296, FLT3LG, ACBD5, CSF3, PSME2, JADE2, LYSET, CXCL2, ARHGEF28, PKIA, RHBDF1, CEMIP, KLHL21, PATL1, HLA-B, GYPC, GPR180, TMEM158, PER2, GBP3, GBP5, NFIL3, ITPKA, RAB3IL1,
NOLC1, HOXB5, IRAK2, SAMHD1, IL32, TNFSF13B, IL1A, CLDN23, GLIPR1, SQSTM1, APOBEC3G, TMED5, H2BC5, ACOT2, VLDLR, ZFAND2A, ULBP1, CMPK2, ADTRP, LPIN1, FEM1B, TBC1D2, NKX3-1, APOL2, NR3C2,
BCL2L1, DNAJB9, UBQLN3, HECW2, TRIM22, PANX1, ATP1B1, OGFRL1, TDRD7, DUSP5, KBTBD8, NKIRAS1, FAT1, NFKBIZ, S1PR1, SLC16A9, EHD1, IFIT1, LMBR1L, RELB, PLEKHA4, MYD88, DPYSL4, TAP2, MRTO4,
PMAIP1, H2BC12, COTL1, LTB, PDGFA, XPOT, MICAL2, CRY1, CYP4V2, BTG3, EBI3, CIART, PRELID3A, C6orf58, RNF31, KITLG, JUNB, OSGIN1, PARP9, POPDC1, TMEM62, SERPIND1, VEGFA, LRRC59, ADAMTS18,
LONRF1, ZC3HAV1, GMEB1, MGLL, N4BP1, MERTK, LRRC58, ATAD3B, IRF1, FBXO6, FST, CMTM7, TLR3, FSTL3, TRMT61A, TIPE3, SLC15A3, RAB23, CMTR1, VCAM1, KYNU, SLC38A1, SPRY4, NAV2, SEMA4B,
ZC3H12A, TNFRSF12A, TXNL4B, MEI1, TRIM25, CCL2, SH3GL2, PLSCR1, DIRAS3, ACSL5, ERAP1, SMYD5, MOB3C, SAMD9L, TRIM61, RGS20, HPSE, DDIT3, NBPF14, CYB5R2, SERPINE1, MMP1, HLA-F, HBEGF, COL8A2,
PHF11, CDC42EP1, BATF2, STMN3, ST3GAL6, CXCL16, SCML2, LETM2, KLF11, ZNF26, GTPBP2, BHLHE40, SNX24, CCNE1, MAMDC2, GBP1, CCL8, DUSP1, PRSS3, VPS37C, DDIT4L, NANP, DDX60, S100A3, TRIM21,
ICAM1, IL7R, TRIM56, XAF1, IL15RA, GPAT3, SLC7A14, FJX1, DDX60L, PRDM8, STAT2, SLC25A19, NFKB2, ZPR1, CDC25A, RAB36, CLIP4, PNMA2, CENPV, PLAUR, CXCL6, SPOCD1, TWF1, PDXK, PLOD2,
WARS1, NOCT, TMEM38B, TRIB1, BCOR, PMP22, IFIT5, SLC25A24, TRAF1, COXFA4L3, DHX58, PDLIM4, ZNF697, DDX21, CD68, SOX8, IL12A, LAMC2, SAMD4A, GALK2, NPY5R, ZNF185, GSDMC, STX11, DNPEP,
HLA-G, IFI44, ZBTB2, CGAS, TRIM5, DPH3, CYP2J2, HES4, SP110, ICOSLG, EPSTI1, SLC2A6, MICB, OGFR, RGMB, LGALS9, UBD, NLGN1, RBCK1, SOCS1, RAB29, CSF2, JUN, TNFRSF6B, APOL3,
SP140L, TMEM186, EIF2AK2, AOX1, BATF3, AGRN

Targets supported by Microarrays, PAR-CLIP (15):
ABCC3, CDCP1, CDK6, DCBLD2, IFIH1, KLF10, LY6E, NFKBIA, NFKBIE, SDC4, SIPA1L2, SLC3A2, SLC6A9, TNFAIP3, ZNFX1

Targets supported by Microarrays, PAR-CLIP, qCLASH (1):
- SLC7A5 (solute carrier family 7 member 5)

Targets supported by Microarrays, RNA-Seq (2):
CTSS MMP10

Targets supported by Microarrays, qCLASH (1):
POLR3A

Targets supported by PAR-CLIP (553):
AARS1, ABHD2, ABL2, ABR, ACADS, ACTB, ACTG1, ACTR1A, ACVR1B, ACYP2, ADGRA2, ADGRL2, ADH5, ADIPOR2, ADRM1, AEN, AFF1, AGO1, AGPAT1, AGPAT2, AGPAT3, AHNAK, ALAD, ALCAM, ALDH6A1,
ALG1, ALKBH5, ALMS1, ANKRD33B, ANO1, ANP32B, AP1M2, ARAF, ARF3, ARFIP2, ARID2, ARID3A, ARL6IP1, ARRB1, ARRDC2, ASF1B, ATF4, ATG9A, ATN1, ATP10D, ATP13A1, ATP2A2, ATP2A3, ATP5F1A, ATP6AP1,
ATP6V1D, ATXN7L3, ATXN7L3B, B4GALT1, BANP, BARD1, BCL9L, BICDL1, BLTP2, BMP4, BRAP, BRD4, BRPF3, BSDC1, BUB3, C11orf58, C22orf39, CALR, CAMKK2, CAMTA2, CBX6, CCDC137, CCN1, CCNB1, CCNT1,
CD300A, CD48, CDC42SE1, CDCA5, CDH3, CDK4, CENPL, CEP55, CFAP58, CFL1, CHAC1, CHAF1A, CHD3, CHRAC1, CHRM3, CHST15, CIRBP, CLDND1, CNBP, CNOT6L, COL7A1, COPA, COPRS, COX5B, COX6A1,
CPOX, CPS1, CPSF1, CREBRF, CREM, CRY2, CSNK1A1, CTCF, CTNNB1, CUEDC2, CUX1, CYB5B, DAAM1, DCAF8, DDIT4, DDRGK1, DDX11, DDX39A, DDX42, DDX47, DENND2A, DENND4B, DERL3, DHX33, DIPK2A,
DLG5, DLX1, DNAJB4, DNMT1, DNMT3A, DOLK, DPYSL3, DST, DUSP22, DYNC2I2, DYRK1A, ECE1, EDEM3, EEF1AKMT4, EEF2, EIF2B4, EIF4E2, EIF4EBP2, EIF4G2, EIPR1, ELL, ELOA, EMILIN2, EP400, ERGIC3,
ERLIN1, ERO1A, FADS3, FAF2, FAM53B, FASN, FASTKD5, FBRS, FBXO34, FBXO7, FEM1C, FKBP4, FLNC, FOXO3, FOXO4, FUBP1, G3BP1, GABPB1, GATAD2A, GEMIN4, GFOD1, GIGYF1, GJC1, GLG1, GNL2,
GOLGA4, GPAA1, GPR108, GRB2, GRIN2D, GRPEL1, GRTP1, GSPT1, GTF2E1, GUCA1B, H3-3B, HAS3, HERC1, HIPK3, HIRA, HK1, HMGA2, HMGXB3, HNRNPK, HNRNPU, HNRNPUL1, HSP90B1, HSPA5, HSPD1, HSPG2,
HUWE1, HYOU1, ICE1, IER3, IGF2, IGSF9, IL2RB, IMPDH2, INHBA, IRAK1, IRF2BP1, IRF2BP2, IRF2BPL, IRS1, ISG20L2, ITM2C, IVNS1ABP, JPT1, JUP, KIF1C, KLF13, KLHDC3, KLHL42, KPNB1, KRT10,
KRT8, LAMTOR5, LARP1, LDHA, LDLR, LDLRAD3, LIMK1, LMNA, LMNB1, LOC112694756, LONP1, LRPPRC, LSR, LTBP3, LYPLA2, LZTS2, MAPK14, MAPK6, MAPK8IP3, MAPRE1, MARCHF6, MAT2A, MAZ, MECP2, MED1,
MED12, MESD, MGAT2, MIB1, MICAL3, MINK1, MKI67, MKNK2, MKRN1, MOB3A, MOGS, MPDZ, MPRIP, MRPL49, MRPS18B, MRPS26, MTFR1, MTHFD2, MTOR, MXD3, MYBL2, MYH9, MYLIP, NACA, NACC1,
NARS1, NCOA4, NDFIP1, NDUFB2, NECTIN1, NETO1, NEU1, NFIB, NFIC, NOC2L, NOL6, NOMO1, NPEPPS, NPTN, NQO2, NR3C1, NRARP, NTSR1, NUCB1, NUP35, OAZ2, OTUD4, P4HB, PAFAH1B1, PAFAH1B2,
PARP1, PATJ, PBDC1, PBK, PBX1, PCNX3, PDCD2L, PDP1, PDS5B, PDZD8, PEAK1, PES1, PGK1, PGM1, PHAF1, PHF12, PI4K2A, PIEZO1, PIK3CA, PIK3CB, PITPNA, PITPNB, PIWIL1, PKD1, PLAGL2,
PLEKHM2, PLIN3, PLOD3, PLPP6, PLXNA1, POGK, POLDIP3, POLR1E, POM121, POP5, PPCS, PPIB, PPP2CA, PPP2R1A, PPP3CA, PRC1, PREP, PRICKLE3, PRKD2, PROCR, PROSER1, PROSER3, PRPF19, PRRC2C, PSMD10,
PSMD5, PSME3, PTCH1, PTEN, PTPN1, PTPRF, PURB, PUS1, PYCR2, R3HCC1, RAB10, RAB1B, RAB30, RAB3A, RAB5A, RABL3, RAC1, RALGAPA2, RASA1, RBBP6, RBM12B, RBM22, RBM47, RECQL5, REEP4,
REST, RFT1, RGP1, RGS1, RMND5A, RNF167, RNF169, RNF220, RNF26, RO60, RPL10, RPL11, RPL23, RPLP0, RPS13, RPS4X, RPS6KA4, RRM2, RRP9, RTN4, RUMY3, RUSC2, S100A14, SACK1A, SAMD8,
SAPCD2, SBK1, SCAMP3, SCARB1, SCD, SCRIB, SEC16A, SELENOT, SEMA6B, SENP1, SEPTIN2, SEPTIN9, SERINC1, SETD5, SF1, SF3A2, SF3B2, SFPQ, SFT2D2, SHC1, SIPA1L3, SLC12A4, SLC12A8, SLC16A1, SLC25A36,
SLC25A39, SLC29A1, SLC35E1, SLC38A12, SLC38A2, SLC39A11, SLC3A1, SLC5A6, SMAD2, SMG5, SMG9, SMU1, SMURF1, SNX30, SOD1, SP3, SPECC1L, SPINDOC, SPPL3, SRCAP, SREBF2, SRSF1, SRSF2, SSR2, SSRP1,
ST3GAL2, STAT3, STK32C, STK36, STMN1, STRBP, STX10, STX2, STX3, SUGP2, SUPT16H, SURF6, SUV39H2, SUZ12, SZRD1, SZT2, TAB2, TATDN2, TBCB, TCF4, TEFM, TEX264, THOC6, TIMELESS, TIPE1,
TLE1, TLK1, TMBIM6, TMEM109, TMEM11, TMEM170A, TMEM185B, TMEM203, TMEM248, TMEM39A, TMPRSS2, TMUB2, TMX4, TNFSF9, TNNC2, TNRC6B, TOR1A, TOR4A, TP73, TPD52L2, TPSB2, TRIOBP, TRMT1, TRRAP, TSLIG2,
TSLIG3A, TSPAN4, TSPYL1, TSPYL4, TUBB, TUBGCP2, TUFM, TXLNA, TXN, UACA, UBA2, UBE4A, UBL7, UCK1, UCK2, UGCG, UNG, USO1, UXT, VCPIP1, VKORC1, VPS13A, VPS33A, VPS39, WAPL,
WDR1, WDR18, WDR27, WDR82, WIPI1, WNT10A, XAB2, XIRP2, XRCC5, YKT6, YME1L1, YTHDF3, ZBTB22, ZC3H4, ZDHHC20, ZDHHC5, ZDHHC7, ZER1, ZFTA, ZNF141, ZNF143, ZNF217, ZNF263, ZNF367, ZNF451,
ZNF503, ZNF623, ZNF8

Targets supported by PAR-CLIP, qCLASH (11):
- FLNA (filamin A)
- GLS (glutaminase)
- ITGB4 (integrin subunit beta 4)
- MALT1 (MALT1 paracaspase)
- RPS16 (ribosomal protein S16)
- SEC61A1 (SEC61 translocon subunit alpha 1)
- SH3GLB1 (SH3 domain containing GRB2 like, endophilin B1)
- SPAG9 (sperm associated antigen 9)
- TOP2A (DNA topoisomerase II alpha)
- TUBB4B (tubulin beta 4B class IVb)
- ZFP36L2 (ZFP36 like 2 zinc finger CCCH-type)

Targets supported by RNA-Seq (50):
- BCAS1 (brain enriched myelin associated protein 1)
- ANO2 (anoctamin 2)
- TMEM37 (transmembrane protein 37)
- CTSO (cathepsin O)
- N4BP2L1 (NEDD4 binding protein 2 like 1)
- DOCK8 (dedicator of cytokinesis 8)
- TMEM176A (transmembrane protein 176A)
- EPHA4 (EPH receptor A4)
- CAPN3 (calpain 3)
- C1R (complement C1r)
- PELI2 (pellino E3 ubiquitin protein ligase family member 2)
- ATP2A1 (ATPase sarcoplasmic/endoplasmic reticulum Ca2+ transporting 1)
- GPR132 (G protein-coupled receptor 132)
- MROH7 (maestro heat like repeat family member 7)
- CCDC146 (coiled-coil domain containing 146)
- RPS6KA2 (ribosomal protein S6 kinase A2)
- GALR2 (galanin receptor 2)
- LASP1NB (LASP1 neighbor)
- SLC23A3 (solute carrier family 23 member 3)
- CTSK (cathepsin K)
- PRRT2 (proline rich transmembrane protein 2)
- TRIM73 (tripartite motif containing 73)
- CGB7 (chorionic gonadotropin subunit beta 7)
- CDH5 (cadherin 5)
- DAPK2 (death associated protein kinase 2)
- NPY4R (neuropeptide Y receptor Y4)
- SYTL5 (synaptotagmin like 5)
- MMP13 (matrix metallopeptidase 13)
- ARMH1 (armadillo like helical domain containing 1)
- SEMA6D (semaphorin 6D)
- SDCBP2 (syndecan binding protein 2)
- VWA5A (von Willebrand factor A domain containing 5A)
- AVIL (advillin)
- MAL (mal, T cell differentiation protein (MAL blood group))
- FMO5 (flavin containing dimethylaniline monoxygenase 5)
- ST6GALNAC6-1
- NPBWR1 (neuropeptides B and W receptor 1)
- SLC15A2 (solute carrier family 15 member 2)
- TRIM31 (tripartite motif containing 31)
- H3C6 (H3 clustered histone 6)
- CENPS-CORT (CENPS-CORT readthrough)
- DNAAF1 (dynein axonemal assembly factor 1)
- FGF1 (fibroblast growth factor 1)
- FBXO32 (F-box protein 32)
- CASP7 (caspase 7)
- CSF1 (colony stimulating factor 1)
- PLA2G10 (phospholipase A2 group X)
- TNNT2 (troponin T2, cardiac type)
- CYP4F8 (cytochrome P450 family 4 subfamily F member 8)
- SAMD11 (sterile alpha motif domain containing 11)

Targets supported by qCLASH (39):
ACBD3 AMIGO2 ARL4C ATF6 ATMIN ATP5F1D ATP6V0A2 BCAR1 BCAT1 CARS1 CCZ1 CLASP2 CLTC CTNNAL1 FAM193A GGA1 HACL1 HOOK1 ITGB3 KDM5B KIF26B KIF5B MLLT1 MRFAP1L1 MT-CO1
MTPN PEX5 PLEKHA5 RELA RPL10A RPL13A RPS8 STARD7 SUCO SYNJ2 TRAPPC10 TRIP13 TRUB2 UTP20
